CPN1 (Homo sapiens): relations recorded in MSigDB transcription factor motif sets

CPN1 has its expression controlled by DBP; FOXA1; FOXF2; HNF1A; ZHX2.